Organism: Drosophila melanogaster
Source: Gene Ontology annotations
Aspect: biological process
Further genes annotated only to more specific terms: 486
Evidence codes: IEA electronic annotation

Genes annotated directly: involved in, IEA (14):
lz, trol, CadN, ft, dsh, sens, sens-2, RunxB, stan, didum, ck, RunxA, Myo28B1, run

GO term: regionalization
The pattern specification process that results in the subdivision of an axis or axes in space to define an area or volume in which specific patterns of cell differentiation will take place or in which cells interpret a specific environment.
Identifier: GO:0003002
Parent terms: is a pattern specification process
Child terms with annotated genes: tripartite regional subdivision (107); periodic partitioning (49); imaginal disc pattern formation (113); imaginal disc-derived wing vein specification (53); anterior/posterior pattern specification (187); dorsal/ventral pattern formation (153); proximal/distal pattern formation (26); specification of animal organ identity (4); formation of animal organ boundary (38); chorion-containing eggshell pattern formation (12); cuticle pattern formation (35); segmentation (227); wing and notum subfield formation (13); R8 cell-mediated photoreceptor organization (2); left/right pattern formation (19)
